Compound: PD084607
Species: Homo sapiens
Database: Probes & Drugs

Targets (3):
- CDK1 (cyclin dependent kinase 1): biochemical pActivity 5.51
- ABL1 (ABL proto-oncogene 1, non-receptor tyrosine kinase): biochemical pActivity 5.46
- EGFR (epidermal growth factor receptor): biochemical pActivity 8.1; cellular pActivity 6.7
